# autosomal recessive cerebral arteriopathy with subcortical infarcts and leukoencephalopathy 1

Organism: Xenopus laevis
Source: Alliance of Genome Resources disease annotations
Evidence codes: IEA electronic annotation

A CADASIL characterized by the onset of neurologic symptoms in infancy or early childhood that has material basis in homozygous or compound heterozygous mutations in the NOTCH3 gene on chromosome 19p13.

Associated genes (2):
- notch3.S (notch 3 S homeolog): implicated via orthology, IEA based on NOTCH3 (Hsa)
- notch3.L (notch 3 L homeolog): implicated via orthology, IEA based on NOTCH3 (Hsa)

Identifier: DOID:0061227
Synonyms: CARASIL1
Parent terms: is a autosomal recessive disease; is a CADASIL; is a cerebral infarction; is a Leukoencephalopathies
